# GlcNAc iModulon

Organism: Escherichia coli K-12 MG1655
Source: iModulonDB, dataset modulome
Method: independent component analysis of an RNA expression compendium
Expression variance explained: 0.16%

Member genes:
- nagC (b0676): DNA-binding transcriptional dual regulator NagC [Transcription]
- nagA (b0677): N-acetylglucosamine-6-phosphate deacetylase [Carbohydrate transport and metabolism]
- nagB (b0678): glucosamine-6-phosphate deaminase [Nucleotide transport and metabolism]
- nagE (b0679): N-acetylglucosamine specific PTS enzyme IIABC component [Carbohydrate transport and metabolism]
- chiP (b0681): chitobiose outer membrane channel [Cell wall/membrane/envelope biogenesis]
- ydeM (b1497): putative anaerobic sulfatase maturation enzyme YdeM [Energy production and conversion]
- ydeN (b1498): putative sulfatase [Inorganic ion transport and metabolism]
- dtpA (b1634): dipeptide/tripeptide:H(+) symporter DtpA [Intracellular trafficking, secretion, and vesicular transport]
- nemR (b1649): DNA-binding transcriptional repressor NemR [Transcription]
- nemA (b1650): N-ethylmaleimide reductase [Energy production and conversion]
- galP (b2943): galactose:H(+) symporter [Amino acid transport and metabolism]
- glmS (b3729): L-glutamine--D-fructose-6-phosphate aminotransferase [Cell wall/membrane/envelope biogenesis]
- tpiA (b3919): triose-phosphate isomerase [Nucleotide transport and metabolism]

Regulator: NagC+Crp
Function: Amino sugar transport, biosynthesis and catabolism
Category: Carbon Metabolism
Overlap with the known regulon: precision 46%, recall 26%
